# spondyloepiphyseal dysplasia, Kimberley type

Organism: Homo sapiens
Source: GenCC gene-disease validity submissions

Genes (1):
- ACAN (aggrecan): limited (autosomal dominant, Ambry Genetics); strong (autosomal dominant, Labcorp Genetics (formerly Invitae)) PMID:9192671 PMID:16080123; supportive (autosomal dominant, Orphanet) PMID:16080123; definitive (autosomal dominant, G2P) PMID:27710243 PMID:31747937

Identifier: MONDO:0012019
